Organism: Mus musculus
Source: miEAA, GO Annotations indirect mature

microRNAs (100):
- mmu-miR-148a-3p
- mmu-miR-499-5p
- mmu-miR-30a-5p
- mmu-miR-152-3p
- mmu-miR-3106-5p
- mmu-miR-542-3p
- mmu-miR-466m-5p
- mmu-miR-5125
- mmu-miR-3108-5p
- mmu-miR-155-5p
- mmu-miR-291a-3p
- mmu-miR-26b-5p
- mmu-miR-653-5p
- mmu-miR-704
- mmu-miR-669m-5p
- mmu-miR-486a-5p
- mmu-miR-691
- mmu-miR-30e-5p
- mmu-miR-494-3p
- mmu-miR-3473a
- mmu-miR-30b-5p
- mmu-miR-696
- mmu-miR-19a-3p
- mmu-miR-466h-5p
- mmu-miR-743b-3p
- mmu-miR-217-5p
- mmu-miR-672-3p
- mmu-miR-302d-3p
- mmu-miR-466j
- mmu-miR-687
- mmu-miR-706
- mmu-miR-471-3p
- mmu-miR-344e-3p
- mmu-miR-466q
- mmu-miR-24-3p
- mmu-miR-291a-5p
- mmu-miR-1194
- mmu-miR-384-5p
- mmu-miR-30c-5p
- mmu-miR-1896
- mmu-miR-3064-5p
- mmu-miR-3087-3p
- mmu-miR-216a-5p
- mmu-miR-615-5p
- mmu-miR-466l-3p
- mmu-miR-144-3p
- mmu-miR-20a-5p
- mmu-miR-466f-5p
- mmu-miR-3471
- mmu-miR-466f-3p
- mmu-miR-181b-5p
- mmu-miR-17-3p
- mmu-miR-301b-3p
- mmu-miR-3100-3p
- mmu-miR-295-3p
- mmu-miR-488-3p
- mmu-miR-377-3p
- mmu-miR-301a-3p
- mmu-miR-5127
- mmu-miR-30d-5p
- mmu-miR-467f
- mmu-miR-5101
- mmu-miR-374b-5p
- mmu-miR-105
- mmu-miR-743a-3p
- mmu-miR-27a-3p
- mmu-miR-129-2-3p
- mmu-miR-503-5p
- mmu-let-7e-5p
- mmu-miR-18a-5p
- mmu-miR-294-3p
- mmu-miR-302b-3p
- mmu-miR-214-3p
- mmu-miR-410-3p
- mmu-miR-3110-5p
- mmu-miR-17-5p
- mmu-miR-26a-5p
- mmu-miR-19b-3p
- mmu-miR-21a-5p
- mmu-miR-302a-3p
- mmu-miR-23a-5p
- mmu-miR-335-3p
- mmu-miR-875-3p
- mmu-miR-669c-3p
- mmu-miR-713
- mmu-miR-369-3p
- mmu-miR-210-3p
- mmu-miR-3085-3p
- mmu-miR-129-1-3p
- mmu-miR-3470b
- mmu-miR-568
- mmu-miR-146a-5p
- mmu-miR-150-5p
- mmu-miR-546
- mmu-miR-205-5p
- mmu-miR-365-3p
- mmu-miR-3074-5p
- mmu-miR-342-3p
- mmu-miR-344d-3p
- mmu-miR-291b-5p

microRNA set: negative regulation of B cell proliferation (GO:0030889)
